Organism: Homo sapiens
Source: miEAA, miRTarBase mature

microRNAs (27):
- hsa-miR-6851-5p
- hsa-miR-558
- hsa-miR-335-5p
- hsa-miR-7160-3p
- hsa-miR-4455
- hsa-miR-4487
- hsa-miR-6840-3p
- hsa-miR-6499-3p
- hsa-miR-4512
- hsa-miR-3689d
- hsa-miR-3160-3p
- hsa-miR-6867-5p
- hsa-miR-7847-3p
- hsa-miR-574-5p
- hsa-miR-17-5p
- hsa-miR-6516-5p
- hsa-miR-6764-5p
- hsa-miR-6086
- hsa-miR-6895-5p
- hsa-miR-1296-5p
- hsa-miR-1915-3p
- hsa-miR-377-5p
- hsa-miR-4795-5p
- hsa-miR-219b-3p
- hsa-miR-302f
- hsa-miR-3650
- hsa-miR-455-3p

microRNA set: CYP7B1
